# protein binding (part 1 of 15)

Organism: Arabidopsis thaliana
Source: Gene Ontology annotations
Aspect: molecular function
Further genes annotated only to more specific terms: 1285
Evidence codes: IDA direct assay; IPI physical interaction

Binding to a protein.

Genes annotated directly (4572):
- AT3G56010: enables, IPI with PSAF PMID:38382089
- NAC6 (NAC domain containing protein 6): enables, IPI with GLK2 PMID:23459204; IPI with GPRI1 PMID:23459204
- CID7: enables, IPI with PAB2 PMID:15650869
- WAK1: enables, IPI with GRP-3 PMID:11335717; IPI with GRP3S PMID:11335717
- AT3G50650: enables, IPI with AT5G45580 PMID:28650476
- CAX3: enables, IPI with CAX1 PMID:19098009
- PHV: enables, IPI with DRNL PMID:17376809; IPI with ESR1 PMID:17376809; IPI with BIM1 PMID:18830673; IPI with ESR1 PMID:18830673; 17 more
- CYCB2;3 (Cyclin B2;3): enables, IPI with NFD5 PMID:20706207; IPI with VIP1 PMID:20706207; IPI with AT1G56290 PMID:20706207; IPI with ELF8 PMID:20706207; 7 more
- RAB18: enables, IPI with KIN10 PMID:39307424
- PYL12: enables, IPI with HAB1 PMID:19407142; IPI with HAI2 PMID:22829320; IPI with HAI3 PMID:22829320; IPI with ABI1 PMID:32612234; 7 more
- RD28: enables, IPI with PIP1C PMID:21798944; IPI with PIP1;5 (occurs in nuclear membrane) PMID:21798944; IPI with PIP2;8 PMID:21798944; IPI with PIP1;5 (occurs in nuclear membrane) PMID:24833385; 1 more
- GTB1: enables, IPI with IWS1 PMID:20139304; IPI with NRPB1 PMID:31127286
- TT16: enables, IPI with SEP3 PMID:15805477; IPI with UniProtKB:Q5XXN7 PMID:15805477; IPI with SEP3 PMID:16080001; IPI with SEP1 PMID:16080001; 4 more
- PID2: enables, IPI with PDK1 PMID:16973627
- NF-YB10 (nuclear factor Y, subunit B10): enables, IPI with NF-YC8 PMID:28650476; IPI with NF-YC12 PMID:28650476; IPI with NF-YC9 PMID:28650476; IPI with NF-YC7 PMID:28650476
- HB22: enables, IPI with HB21 PMID:16428600; IPI with HB23 PMID:16428600; IPI with HB25 PMID:16428600; IPI with HB33 PMID:16428600; 6 more
- AT5G66080: enables, IPI with PLDALPHA2 PMID:32654320; IPI with SOS1 PMID:36149299
- PEX3-1: enables, IPI with GPT1 PMID:32111666
- WIT2: enables, IPI with XI-I PMID:23973298; IPI with XI-I PMID:25759303; IPI with WIP1 PMID:25759303; IPI with WIP3 PMID:25759303; 1 more
- AT5G48470: enables, IPI with MRL7 PMID:24132784; IPI with FSD2 PMID:24132784; IPI with AS1 PMID:32612234; IPI with HSL1 PMID:32612234; 2 more
- HB31: enables, IPI with HB23 PMID:16428600; IPI with HB25 PMID:16428600; IPI with HB33 PMID:16428600; IPI with HB34 PMID:16428600; 6 more
- FRL1: enables, IPI with SUF4 PMID:17138694
- CHR4: enables, IPI with AP1 PMID:32132131; IPI with AP3 PMID:32132131; IPI with PI PMID:32132131
- LDL2 (LSD1-like2): enables, IPI with PAP2 PMID:28650476
- SNRK2.3: enables, IPI with ABI2 PMID:19805022; IPI with ABI1 PMID:19805022; IPI with AHG1 PMID:19805022; IPI with ABI1 PMID:19874541; 5 more
- AT2G28990 (Leucine-rich repeat protein kinase family protein): enables, IPI with AMT1;1 PMID:21423366; IPI with AT4G36180 PMID:29320478; IPI with AT4G37250 PMID:29320478; IPI with AT1G25320 PMID:29320478
- CAND1: enables, IPI with CUL1 PMID:15208391; IPI with CUL1 PMID:15208392; IPI with CUL4 PMID:16844902; IPI with CUL1 PMID:18550827; 5 more
- AT5G39520: enables, IPI with SAUL1 PMID:31773253
- NUDT3: enables, IPI with ARR7 PMID:18642946
- AT3G47910 (Ubiquitin carboxyl-terminal hydrolase-related protein): enables, IPI with TIFY8 PMID:32612234
- SHP2 (K-box region and MADS-box transcription factor family protein): enables, IPI with SEP3 PMID:14555696; IPI with AGL16 PMID:15805477; IPI with SEP3 PMID:15805477; IPI with AGL15 PMID:15805477; 8 more
- AHL22: enables, IPI with AHL20 PMID:33308168; IPI with FRS7, FRS12 PMID:38346986
- BZIP9 (basic leucine zipper 9): enables, IPI with bZIP44 PMID:16709202; IPI with GBF6 PMID:16709202; IPI with bZIP1 PMID:16709202; IPI with BZIP53 PMID:16709202; 3 more
- AGL16: enables, IPI with SEP3 PMID:15805477; IPI with AGL20 PMID:15805477; IPI with AGL24 PMID:15805477; IPI with AG PMID:15805477; 14 more
- ASY1 (DNA-binding HORMA family protein): enables, IPI with ASY3 PMID:22319460
- ARA-2: enables, IPI with AT4G17720 PMID:32612234
- AT5G02220 (cyclin-dependent kinase inhibitor): enables, IPI with AT1G56000 PMID:20706207; IPI with CEL3 PMID:20706207; IPI with CYCD2;1 PMID:20706207; IPI with CKS1 PMID:20706207; 3 more
- AT1G18740 (ROH1, putative (DUF793)): enables, IPI with GRF6 PMID:31297122; IPI with TTL PMID:32664862; IPI with SEC15B PMID:35249253; IPI with EXO70F1 PMID:35249253; 8 more
- TAF11: enables, IPI with NF-YB1 PMID:28650476
- WOX5 (WUSCHEL related homeobox 5): enables, IPI with TPR1 PMID:26028217; IPI with WSIP2 PMID:26028217; IPI with TPR2 PMID:26028217; IPI with HD1 PMID:26028217; 1 more
- SUF4: enables, IPI with LD PMID:17138694; IPI with FRL1 PMID:17138694; IPI with AT2G22370 PMID:24451981
- AT5G23820: enables, IPI with RUB1 PMID:23903439; IPI with UBQ1 PMID:23903439
- AT4G02030: enables, IPI with POK PMID:24757006
- DG1: enables, IPI with SIGF PMID:20626654
- BBX13: enables, IPI with NF-YC9 PMID:17138697; IPI with BBX32 PMID:21798944; IPI with NF-YC8 PMID:28650476; IPI with BBX29 PMID:28650476; 2 more
- DAR2: enables, IPI with TCP15, TCP14 PMID:25757472; IPI with TCP14 PMID:25757472; IPI with TCP15 PMID:25757472
- AT1G10690: enables, IPI with CYCD2;1 PMID:20706207; IPI with CKS1 PMID:20706207; IPI with CKS2 PMID:20706207; IPI with IMPA-1 PMID:20706207; 5 more
- RR5: enables, IPI with UniProtKB:Q67XQ1 PMID:16965536; IPI with AHP3 PMID:16965536; IPI with AHP1 PMID:16965536; IPI with AHP3 PMID:18642946
- AT5G57710 (Double Clp-N motif-containing P-loop nucleoside triphosphate hydrolases superfamily protein): enables, IPI with PHYB PMID:35478037
- HSP101: enables, IPI with GRF2 PMID:19452453
- AKR2B: enables, IPI with TOC34 PMID:20215589; IPI with APX3 PMID:20215589; IPI with APX5 PMID:20215589
- VPS28-1: enables, IPI with VPS2.2 PMID:21442383; IPI with VPS37-1 PMID:21442383; IPI with TIFY8 PMID:32612234
- HIRA: enables, IPI with AS2 PMID:16243907; IPI with AT1G77310 PMID:25086063; IPI with UniProtKB:P59169 PMID:25086063; IPI with AT1G21610 PMID:25086063; 1 more
- AT2G32190: enables, IPI with WIH1 PMID:29272523; IPI with AT2G33520 PMID:29272523; IPI with AT5G04080 PMID:29272523; IPI with AT2G32210 PMID:29272523
- SWEET3: enables, IPI with SWEET17 PMID:24027245; IPI with SWEET13 PMID:24027245; IPI with SWEET11 PMID:24027245
- LURE1.2: enables, IPI with AT4G08850 PMID:26863186; IPI with AT4G28650 PMID:26863186; IPI with AT5G45840 PMID:26863186; IPI with UniProtKB:C0LGU7 PMID:26863186; 1 more
- ERL1: enables, IPI with BAM1 PMID:29320478; IPI with ERL2 PMID:29320478; IPI with SUB PMID:29320478; IPI with SARK PMID:29320478; 6 more
- AT4G26540: enables, IPI with AT4G26540 PMID:27229311; IPI with SERK1 PMID:27229311; IPI with BAK1 PMID:27229311; IPI with SERK2 PMID:27229311; 1 more
- PHYB (phytochrome B): enables, IPI with PKS1 PMID:10348744; IPI with PIF3 (occurs in nucleus) PMID:10466729; IPI with PIF3 (occurs in nucleus) PMID:10995393; IPI with PIF3 (occurs in nucleus) PMID:11069292; 39 more
- G6PD1: enables, IPI with GRF2 PMID:19452453
- EIN3: enables, IPI with EBF2 PMID:14675532; IPI with EBF1 PMID:14675532; IPI with EBF2 PMID:14675533; IPI with EBF1 PMID:14675533; 7 more
- ABCI10: enables, IPI with ABCI12 PMID:31736987; IPI with ABA2 PMID:32612234
- SMB: enables, IPI with AT5G26840 PMID:29352064
- PHL1: enables, IPI with AtHB23, MYB68 PMID:37165773
- ATU2AF65A (U2 snRNP auxilliary factor, large subunit, splicing factor): enables, IPI with SUA PMID:20525852; IPI with SUA PMID:21798944; IPI with AT5G51300 PMID:24580679
- PIP1C: enables, IPI with RD28 PMID:21798944; IPI with PIP2;5 (occurs in nuclear membrane) PMID:21798944; IPI with PIP2;5 (occurs in nuclear membrane) PMID:24833385
- PFT1: enables, IPI with DREB2A PMID:22447446; IPI with ORA59 PMID:22822211; IPI with MYC2 PMID:22822211; IPI with WRKY10 PMID:22822211; 15 more
- QWRF8: enables, IPI with AUG4 PMID:22505726; IPI with AUG2 PMID:22505726; IPI with AUG1 PMID:22505726; IPI with AUG7 PMID:22505726; 3 more
- ETR1: enables, IPI with AHP3 PMID:10930573; IPI with AHP2 PMID:10930573; IPI with AHP1 PMID:10930573; IPI with CTR1 PMID:12837948; 9 more
- AT2G28590: enables, IPI with MBD3 PMID:37514268
- B160: enables, IPI with FBH4 PMID:33604650; IPI with FBH3 PMID:33604650; IPI with FBH1 PMID:33604650; IPI with FBH2 PMID:33604650
- B70: enables, IPI with AT4G01460 PMID:28650476
- RRC1: enables, IPI with AT4G31200 PMID:36282917
- GA3OX1: enables, IPI with BRX PMID:32612234; IPI with TIFY8 PMID:32612234; IPI with SPT PMID:32612234; IPI with DRNL PMID:32612234; 3 more
- emb2191: enables, IPI with EMB2820 PMID:25315605
- PHYD: enables, IPI with PHYB PMID:15273290; IPI with PHYE PMID:15273290; IPI with PHYB PMID:19286967; IPI with PHYC PMID:19286967; 1 more
- AT3G58570: enables, IPI with DCP1, DCP2 PMID:34791434
- CYCD6;1: enables, IPI with ICK5 PMID:20706207; IPI with CKS1 PMID:20706207; IPI with AT2G32710 PMID:20706207; IPI with CDC2 PMID:20706207
- ROC4: enables, IPI with SERAT2;1 PMID:18845687; IPI with ASAT1 PMID:18845687
- AT5G11420: enables, IPI with PME3 PMID:25442819
- CNGC14: enables, IPI with CAM7 PMID:34398355
- AT5G15550: enables, IPI with AT2G40360 PMID:23909681; IPI with AT5G14520 PMID:23909681
- HOG1: enables, IPI with IGMT1 PMID:27598402; IPI with IGMT4 PMID:27598402; IPI with ATB' GAMMA PMID:27598402; IPI with ATMS1 PMID:27598402
- AT1G14570: enables, IPI with CDC48 PMID:23747397
- PRK1: enables, IPI with PRK6 PMID:26961657; IPI with SRF3 PMID:29320478; IPI with AT5G53320 PMID:29320478; IPI with AT2G40990, AT3G56920, AT3G56930, AT4G24630 PMID:38635962
- AT1G78880: enables, IPI with CESA1 PMID:30245104; IPI with CEV1 PMID:30245104; IPI with CESA6 PMID:30245104
- BRX: enables, IPI with MKK4 PMID:21798944; IPI with NGA1 PMID:21798944; IPI with ATPK7 PMID:21798944; IPI with UniProtKB:Q681Q7 PMID:21798944; 81 more
- AT5G05790: enables, IPI with MYB73 PMID:32612234; IPI with HSL1 PMID:32612234; IPI with TIFY8 PMID:32612234; IPI with RGL2 PMID:32612234; 4 more
- SUA: enables, IPI with UniProtKB:O23212 PMID:20525852; IPI with UniProtKB:O23212 PMID:21798944
- AT3G45260 (C2H2-like zinc finger protein): enables, IPI with SCL3 PMID:24821766; IPI with RGA1 PMID:24821766; IPI with JKD PMID:25829440
- AT1G61150: enables, IPI with RanBPM PMID:22676313; IPI with DSPTP1 PMID:32612234
- AT3G18360: enables, IPI with WRKY34 PMID:28635025; IPI with WRKY2 PMID:28635025
- AT5G46520: enables, IPI with EDS1 PMID:23275581; IPI with PAD4 PMID:23275581
- TUB9: enables, IPI with KIS PMID:20638386
- MBD1 (methyl-CPG-binding domain 1): enables, IPI with IAA2 PMID:21798944; IPI with AT4G35610 PMID:28650476; IPI with DAZ3 PMID:28650476; IPI with IAA2 PMID:28650476; 7 more
- ABCI8 (ATP binding cassette protein 1): enables, IPI with NAP7 PMID:15611066
- NDL2: enables, IPI with AGB1 PMID:19948787; IPI with RGS1 PMID:19948787; IPI with AGG2 PMID:19948787; IPI with GG1 PMID:19948787
- AT5G10960: enables, IPI with AT1G02080 PMID:31093672
- AG: enables, IPI with FLR1 PMID:11689012; IPI with SEP3 PMID:14555696; IPI with SEP3 PMID:15604664; IPI with AGL16 PMID:15805477; 6 more
- AT3G19390: enables, IPI with AT1G72290 PMID:26160583
- PYL7 (PYR1-like 7): enables, IPI with HAB1 PMID:19407142; IPI with ABI1 PMID:19874541; IPI with HAI2 PMID:22829320; IPI with HAI3 PMID:22829320; 9 more
- AIL7: enables, IPI with ANL2 PMID:25564655; IPI with ATML1 PMID:25564655; IPI with PDF2 PMID:25564655; IPI with HDG2 PMID:25564655; 2 more
- STP2: enables, IPI with MPK1 PMID:32612234; IPI with MKK7 PMID:32612234
- emb2458: enables, IPI with FTSH12 PMID:30309901; IPI with EMB2083 PMID:30309901; IPI with MDH PMID:30309901; IPI with FtsHi1 PMID:30309901; 2 more
- AGD6: enables, IPI with PRA8 PMID:32612234
- AT3G58760: enables, IPI with MKK4 PMID:39923935; IPI with MKK5 PMID:39923935; IPI with LecRK-I.9 PMID:39923935
- VPS45: enables, IPI with SYP41 PMID:10888666; IPI with SYP42 PMID:10888666; IPI with SYP41 PMID:24556609; IPI with SYP42 PMID:24556609
- CIB1: enables, IPI with CRY2 PMID:18988809; IPI with CRY2 PMID:20624951; IPI with AT3G06590 PMID:21798944; IPI with IBH1 PMID:21798944; 6 more
- RING1B: enables, IPI with RING1A PMID:19097900
- LECRKA4.1: enables, IPI with FLS2 PMID:24844677
- ATB' DELTA: enables, IPI with OST1 PMID:26175513
- NDR1: enables, IPI with RIN4 PMID:17012600; IPI with RIN4 PMID:21398259
- AT2G43370: enables, IPI with RS31 PMID:15987817; IPI with RS40 PMID:15987817; IPI with SCL30 PMID:15987817; IPI with SCL30 PMID:21798944; 2 more
- STV1: enables, IPI with AT4G31420 PMID:24038679; IPI with FZF PMID:24603461
- CAM5: enables, IPI with ZWI PMID:10531384
- AT4G16490: enables, IPI with FER PMID:36053485
- Hsp89.1: enables, IPI with AT4G02450 PMID:20493581
- ERF9: enables, IPI with HB21 PMID:32612234; IPI with TCP15 PMID:32612234; IPI with NAC094 PMID:32612234; IPI with TOE2 PMID:32612234; 4 more
- HAT1: enables, IPI with STM PMID:22409594; IPI with PAN PMID:22409594; IPI with KNAT2 PMID:22409594; IPI with HEC2 PMID:22409594; 12 more
- SDC: enables, IPI with AT5G42190 PMID:23166809
- HB23: enables, IPI with HB21 PMID:16428600; IPI with HB25 PMID:16428600; IPI with HB27 PMID:16428600; IPI with HB33 PMID:16428600; 26 more
- FHY3 (far-red elongated hypocotyls 3): enables, IPI with PIL5 PMID:22634759; IPI with PIL6 PMID:32152179; IPI with TOC1 PMID:32152179
- AXR1: enables, IPI with ECR1 PMID:21311953; IPI with RUB1 PMID:21311953
- PNM1: enables, IPI with TCP8 (occurs in nucleus) PMID:21297037; IPI with NAP1;1 (occurs in nucleus) PMID:21297037
- AT2G24530: enables, IPI with HAG1 PMID:33737195
- ICK3: enables, IPI with CDC2 PMID:10758489; IPI with AT1G06070 PMID:20706207; IPI with CYCD2;1 PMID:20706207; IPI with CDC2 PMID:20706207; 5 more
- AT1G09050: enables, IPI with HDA6 PMID:34144927; IPI with HHP1, HDA6 PMID:38888999
- MYB13: enables, IPI with NRPB6A PMID:32612234; IPI with NRPB6B PMID:32612234
- AT5G14720 (Protein kinase superfamily protein): enables, IPI with PDIL2-3 PMID:33990595; IPI with ATHM2 PMID:33990595; IPI with AT4G10730 PMID:33990595; IPI with NCED4 PMID:33990595; 8 more
- AT1G78410: enables, IPI with WRKY25 PMID:22535423; IPI with WRKY33 PMID:22535423; IPI with WRKY26 PMID:22535423; IPI with WRKY8 PMID:29727045
- AT4G25260: enables, IPI with PME3 PMID:26183897; IPI with PME3 PMID:29109147
- CPK28: enables, IPI with BIK1 PMID:25525792; IPI with AT3G59350 (occurs in plasma membrane) PMID:39673241; IPI with AT1G06700 (occurs in plasma membrane) PMID:39673241
- AT3G09670: enables, IPI with AT4G26630 PMID:25387881; IPI with FVE PMID:25600937; IPI with FVE PMID:29314758; IPI with NFC5 PMID:29314758
- CKL2: enables, IPI with MYB24 PMID:30145767
- STH: enables, IPI with COP1 PMID:11226162; IPI with HY5 PMID:23624715; IPI with HYH PMID:23733077; IPI with HY5 PMID:28650476
- AT5G67140: enables, IPI with SK4 PMID:23166809; IPI with SKP1 PMID:23166809; IPI with AT5G42190 PMID:23166809
- AT3G49950: enables, IPI with IDD2 PMID:28650476; IPI with NAC050 PMID:28650476; IPI with MGP PMID:28650476
- PLSP1: enables, IPI with PGRL1B PMID:23802992; IPI with PGR5-LIKE A PMID:23802992
- NAC016: enables, IPI with PDF1.3 PMID:32612234; IPI with JAZ3 PMID:32612234
- C4H: enables, IPI with SMT2 PMID:23175744; IPI with AT1G51570 PMID:23175744; IPI with RTNLB3 PMID:23175744; IPI with AT2G03510 PMID:23175744; 8 more
- ERF10: enables, IPI with TCP15 PMID:32612234
- AT3G13120: enables, IPI with BPG2 PMID:38686791
- ERF73: enables, IPI with CIPK22 PMID:21798944; IPI with CIPK22 PMID:32612234
- AT3G12830: enables, IPI with MYB73 PMID:32612234
- LSU2: enables, IPI with ERF12 PMID:21798944; IPI with HSL1 PMID:32612234; IPI with NPR4 PMID:32612234; IPI with TIFY8 PMID:32612234; 4 more
- AT3G21130: enables, IPI with SK9 PMID:23166809
- AT4G26020: enables, IPI with UniProtKB:P36292 PMID:16903353
- AGL14: enables, IPI with AGL16 PMID:15805477; IPI with AGL24 PMID:15805477; IPI with SVP PMID:15805477; IPI with AGL24 PMID:28650476; 1 more
- BAG1: enables, IPI with HSP70 PMID:27343446
- AT4G11400: enables, IPI with AT1G20910 PMID:28650476; IPI with AT1G76510 PMID:28650476
- AT4G14020 (Rapid alkalinization factor (RALF) family protein): enables, IPI with BRX PMID:32612234
- AT5G41650: enables, IPI with ETT PMID:32612234; IPI with ERF-1 PMID:32612234
- CPK30: enables, IPI with CAM7 PMID:17360592; IPI with CAM9 PMID:17360592
- IQD20: enables, IPI with UniProtKB:P0DH97 PMID:23204523
- GAMMA CAL2: enables, IPI with GAMMA CA2 PMID:12837548; IPI with GAMMA CA2 PMID:15821992; IPI with GAMMA CA2 PMID:21798944; IPI with TIFY8 PMID:32612234; 2 more
- AT2G45810: enables, IPI with DCP1, DCP2 PMID:34791434
- bHLH11 (basic helix-loop-helix (bHLH) DNA-binding superfamily protein): enables, IPI with bHLH115, bHLH38, bHLH39, BHLH101 PMID:34894263
- CDC20.1: enables, IPI with HBT PMID:17944809; IPI with AT1G06590 PMID:20706207; IPI with APC6 PMID:20706207; IPI with APC2 PMID:20706207; 25 more
- LHCB3: enables, IPI with LHCB5 PMID:16551629
- AT3G06240: enables, IPI with SKP1 PMID:23166809; IPI with SK9 PMID:23166809; IPI with AT5G42190 PMID:23166809
- AT5G18230: enables, IPI with AT1G02080 PMID:30833711
- AGL39: enables, IPI with MAF1 PMID:15805477
- AT5G49700: enables, IPI with HSP70 PMID:37577137
- AT3G04490: enables, IPI with TPR1
- MAPKKK18: enables, IPI with MKK3 PMID:25680457; IPI with MKK3 PMID:25720833; IPI with ABI1 PMID:26443375; IPI with OST1 PMID:26852793; 2 more
- OS9: enables, IPI with EBS5 PMID:22516478
- AT3G46710: enables, IPI with GRF2 PMID:19452453
- AT3G50230: enables, IPI with AT1G51790 PMID:29320478; IPI with AT1G56120 PMID:29320478; IPI with AT1G51890 PMID:29320478; IPI with AT1G53430 PMID:29320478; 10 more
- AT4G22820: enables, IPI with RAD23D PMID:28039858
- CYP5: enables, IPI with GN PMID:10715321
- AT1G19740: enables, IPI with ty2 PMID:31701529
- APG8H: enables, IPI with NBR1 PMID:21606687
- AT5G14970: enables, IPI with CLPC1 PMID:35065075
- SK10: enables, IPI with CPR1 PMID:19682297
- ABAP1 (ARMADILLO BTB protein 1): enables, IPI with CUL3 PMID:15659098; IPI with CUL3B PMID:15659098; IPI with ORC1A PMID:18818695; IPI with TCP24 PMID:18818695; 5 more
- AT1G07820: enables, IPI with VIM1 PMID:17242155; IPI with MBD9 PMID:19419532; IPI with ESC PMID:24218605
- AT1G17230: enables, IPI with AT1G07650 PMID:29320478; IPI with FEI1 PMID:29320478; IPI with AT1G74360 PMID:29320478; IPI with AT2G24230 PMID:29320478; 6 more
- AT3G49720: enables, IPI with FVE PMID:25600937
- NLA: enables, IPI with PHT1;4 PMID:24122828; IPI with PHT1;1 PMID:24122828
- UGT73C7: enables, IPI with UGT73C7 PMID:33866633
- ABF1: enables, IPI with CPK32 PMID:16299177; IPI with TPPI PMID:32242234
- AT3G22490: enables, IPI with HYL1 PMID:32612234; IPI with HAI1 PMID:32612234
- AT4G34150: enables, IPI with AT1G15130 PMID:38898014
- TPR5: enables, IPI with PFD6 PMID:40015274; IPI with PDF2 PMID:40015274; IPI with SHD PMID:40015274; IPI with RIN1, AT5G67630 PMID:40015274
- TCP16: enables, IPI with ERF4 PMID:28650476; IPI with bbx23 PMID:28650476; IPI with AXR3 PMID:28650476; IPI with WOX4 PMID:28650476; 11 more
- TTA2: enables, IPI with OBE2 PMID:19392692; IPI with OBE1 PMID:19392692
- LPA3: enables, IPI with TOC132 PMID:24736607; IPI with TIFY8 PMID:32612234
- MOB1-like: enables, IPI with SIK1 PMID:26685188; IPI with AT4G19045 PMID:31862839
- BLH6: enables, IPI with KNAT1 PMID:15781858; IPI with KNAT2 PMID:15781858; IPI with STM PMID:15781858; IPI with KNAT6 PMID:15781858; 4 more
- SUR1: enables, IPI with AT5G37478 PMID:32612234
- PP2AA3: enables, IPI with PTM PMID:16640601; IPI with CHIP PMID:16640601; IPI with OST1 PMID:26175513
- ATHM2: enables, IPI with THM1, NIT1, NIT3, ATHM2 PMID:25293756; IPI with VDAC3 PMID:25862497
- BEE1: enables, IPI with PAR1 PMID:23763263; IPI with HEC3 PMID:28650476; IPI with RCN1 PMID:32612234; IPI with AT5G41920 PMID:32612234; 2 more
- AT5G54580: enables, IPI with GR-RBP3 PMID:25800738; IPI with GR-RBP2 PMID:28549172; IPI with RSZ21 PMID:32612234
- WRNEXO: enables, IPI with KU70 PMID:16396834; IPI with KU80 PMID:16396834
- APK2A: enables, IPI with AT3G57710 PMID:30948526
- VOZ1: enables, IPI with PHYB (occurs in cytoplasm) PMID:22904146
- EEL: enables, IPI with GI PMID:32690755
- RR10: enables, IPI with AHP2 PMID:32612234
- IRE1A: enables, IPI with AT4G02690, AT4G14730 PMID:29616060
- HB-7: enables, IPI with TBP2 PMID:24531799; IPI with TFIIB PMID:24531799; IPI with AT4G03250 PMID:28650476; IPI with MBD02 PMID:28650476
- AT5G04920: enables, IPI with VPS20.1 PMID:21442383; IPI with VPS20.2 PMID:21442383; IPI with ELC PMID:21442383; IPI with VPS2.1 PMID:21442383; 3 more
- AT4G11790: enables, IPI with NUP1 PMID:41206590; IPI with AT5G20200 PMID:41206590
- RPL16A: enables, IPI with AT4G26630 PMID:25387881
- AT4G39690: enables, IPI with TOM40 PMID:26898467; IPI with UniProtKB:Q9LHE5 PMID:26898467
- UBQ7: enables, IPI with AT2G17190 PMID:32612234
- ARAC1: enables, IPI with SPK1 PMID:18308939
- GAS41: enables, IPI with AT3G24870; IPI with AT3G24880; IPI with AT2G47210; IPI with AT2G47210 PMID:25849764; 2 more
- LSM1B: enables, IPI with LSM2 PMID:23221597; IPI with emb1644 PMID:23221597; IPI with AT3G53250 PMID:32612234; IPI with RCN1 PMID:32612234
- HB-2: enables, IPI with HAT2 PMID:21798944; IPI with HAT3 PMID:21798944; IPI with HAT22 PMID:21798944; IPI with PTF1 PMID:21798944; 8 more
- TOC75-III: enables, IPI with DAL1 PMID:23118188
- AT1G56080: enables, IPI with AT1G16520, AT1G56080, NAI2 PMID:30770459
- GHR1: enables, IPI with OZS1 PMID:22730405; IPI with ABI2 PMID:22730405; IPI with AT2G28960 PMID:29320478; IPI with CDPK6 PMID:30361234
- AT4G38710: enables, IPI with MAD2 PMID:20706207
- ZFP8: enables, IPI with BBX26 PMID:28650476; IPI with PTF1 PMID:28650476
- D6PK (D6 protein kinase): enables, IPI with PDK1 PMID:14749726; IPI with PDK1 PMID:16973627; IPI with BRX PMID:32612234; IPI with NPY5 PMID:33705718
- AT1G22270: enables, IPI with AT1G36310 PMID:21653555
- VAMP713: enables, IPI with VPS41, EMB2754 PMID:29463724
- AT3G28270: enables, IPI with PDIL1-1 PMID:26240315; IPI with NAI2 PMID:26240315
- BRL1: enables, IPI with BAK1 (occurs in endosome) PMID:12150929; IPI with BAK1 (occurs in endosome) PMID:15548744; IPI with BAK1 (occurs in endosome) PMID:16857903; IPI with BKI1 PMID:16857903; 11 more
- AT3G48880: enables, IPI with AT5G42190 PMID:23166809; IPI with AT1G04300 PMID:29770510; IPI with AT1G04300, SKP1, AT5G43560 PMID:29770510
- AUX1: enables, IPI with AXR4 PMID:32612234
- TO1: enables, IPI with BRX PMID:32612234
- EIF3E: enables, IPI with EIF3C PMID:11029466; IPI with FUS5 (occurs in nucleus; occurs in cytoplasm) PMID:11029466; IPI with TIF3H1 PMID:15548739; IPI with AT1G27930 PMID:19704582; 13 more
- CINV1: enables, IPI with PIP5K9 (occurs in nucleus; occurs in membrane) PMID:17220200; IPI with GRF2 PMID:19452453; IPI with GRF1 PMID:25256212; IPI with GRF3 PMID:25256212; 7 more
- AT3G57540: enables, IPI with AT2G41870 PMID:25289013
- TSA1: enables, IPI with TSK PMID:15964904
- AT1G22190: enables, IPI with BPM3 PMID:19843165; IPI with BPM1 PMID:19843165; IPI with PHYA, PHYB PMID:35351902
- BSU1: enables, IPI with GRF2 PMID:19452453; IPI with CDL1 PMID:21855796; IPI with CDG1 PMID:21855796
- KNU: enables, IPI with TPL PMID:29298836; IPI with MIF2 PMID:29298836
- NDL1: enables, IPI with AGB1 PMID:19948787; IPI with RGS1 PMID:19948787; IPI with GG1 PMID:19948787
- HBP5: enables, IPI with TED4 PMID:22991161
- HTB1: enables, IPI with ESC PMID:24218605
- WOX14: enables, IPI with AN3 PMID:28650476; IPI with GIF3 PMID:28650476; IPI with GIF2 PMID:28650476
- AT4G27880: enables, IPI with AT5G49665 PMID:22122664; IPI with AT3G13672 PMID:24350984; IPI with AT1G20110 PMID:32786047
- AT1G13930: enables, IPI with AT4G26630 PMID:25387881
- SESA3 (seed storage albumin 3): enables, IPI with HK2 PMID:18642946
- AT4G34220: enables, IPI with ABI1 PMID:27923613
- SHOC1: enables, IPI with AT1G12790 PMID:21771883
- MLO12: enables, IPI with AT2G38250 PMID:32612234
- ATFP8: enables, IPI with MYA2 PMID:18703495
- LCB1: enables, IPI with LCB2 PMID:17194770
- AT5G55670 (RNA-binding (RRM/RBD/RNP motifs) family protein): enables, IPI with AT1G13190, AT4G25550 PMID:41066534
- WSIP2 (WUS-interacting protein 2): enables, IPI with WUS PMID:16461579; IPI with IAA10 PMID:22065421; IPI with RAV1 PMID:22065421; IPI with EPR1 PMID:22065421; 34 more
- CYCB3;1: enables, IPI with CDKB1;1 PMID:20706207; IPI with AT3G62240 PMID:20706207; IPI with AAP7 PMID:20706207
- AT3G54190: enables, IPI with FBS1 PMID:34686037
- CIPK20: enables, IPI with CBL9 PMID:32612234
- GR-RBP2: enables, IPI with GR-RBP5 PMID:28549172; IPI with AT5G54580 PMID:28549172; IPI with GR-RBP3 PMID:28549172
- SUMM2: enables, IPI with AT1G79090 PMID:25603932
- TON1B (tonneau 1b (TON1b)): enables, IPI with CEN2 PMID:18757558; IPI with LNG1 PMID:22286137; IPI with LNG2 PMID:22286137
- VIP2: enables, IPI with RefSeq:NP_059819 PMID:17496122; IPI with UniProtKB:P0A3W8 PMID:17496122; IPI with VIP1 PMID:17496122
- SCR: enables, IPI with SHR PMID:17446396; IPI with MGP PMID:17785527; IPI with JKD PMID:17785527; IPI with SHR PMID:17785527; 9 more
- AT5G47690: enables, IPI with AT4G26630 PMID:25387881; IPI with AT5G47690 PMID:25387881
- CPSF100: enables, IPI with PAPS2 PMID:12602868; IPI with CPSF30 PMID:16897494; IPI with PAPS2 PMID:16897494; IPI with CPSF73-II PMID:16897494; 13 more
- DHS1: enables, IPI with GRF2 PMID:19452453
- AT4G31880: enables, IPI with AGO1 PMID:38446745
- AT2G45820: enables, IPI with MOS6 PMID:21798944; IPI with AT5G23750 PMID:21798944; IPI with IMPA-6, IMPA-1, MOS6, IMPA-2 PMID:23027878; IPI with GRF10 PMID:31575745; 6 more
- MYB66: enables, IPI with EGL3 PMID:14627722; IPI with GL3 PMID:14627722; IPI with EGL3 PMID:15361138; IPI with EGL3 PMID:17644729; 3 more
- AT4G23870: enables, IPI with ACO1 PMID:35154218
- GRF6: enables, IPI with AN3 PMID:28650476; IPI with GIF3 PMID:28650476; IPI with GIF2 PMID:28650476; IPI with SERK1 (occurs in plasma membrane) PMID:15592873; 8 more
- AT3G59910: enables, IPI with TIFY8 PMID:32612234
- AT2G47970: enables, IPI with rbcL PMID:35417702; IPI with atpB PMID:35417702; IPI with FER PMID:40348341
- FER1: enables, IPI with UniProtKB:F4JL11 PMID:32612234; IPI with MOS6 PMID:32612234; IPI with IMPA-6 PMID:32612234; IPI with FER3 PMID:32612234; 1 more
- EBF1: enables, IPI with SK11 PMID:12169662; IPI with SKP1 PMID:12169662; IPI with AT5G42190 PMID:12169662; IPI with EIN3 PMID:14675532; 28 more
- PES1 (Esterase/lipase/thioesterase family protein): enables, IPI with AT3G27110 PMID:27895226
- EIF4A-III (eukaryotic initiation factor 4A-III): enables, IPI with SAP18 PMID:41109507
- HDG2: enables, IPI with AT1G72570 PMID:25564655; IPI with ANT PMID:25564655; IPI with AIL7 PMID:25564655; IPI with BBM PMID:25564655; 1 more
- AT5G66240: enables, IPI with DDB1A PMID:26940493; IPI with DDB1A PMID:34549791
- AT1G16670: enables, IPI with GRF6 PMID:28344081
- AT2G37050 (Leucine-rich repeat protein kinase family protein): enables, IPI with AT1G67250 PMID:34273177
- DCP2: enables, IPI with VCS PMID:17158604; IPI with UniProtKB:Q9SJF3 PMID:17158604; IPI with VCS PMID:17513503; IPI with DCP5 PMID:19855049; 1 more
- LHCA3: enables, IPI with LHCA2 PMID:17107674
- RGLG2: enables, IPI with UBC35 PMID:17586653; IPI with PIN1 PMID:17586653; IPI with ERF53 PMID:22095047; IPI with MAPKKK18 PMID:32970364
- AT2G17030: enables, IPI with SK4 PMID:23166809; IPI with SKP1 PMID:23166809; IPI with SK3 PMID:23166809; IPI with SK8 PMID:23166809; 7 more
- AT4G26410: enables, IPI with RGS1, HXK1 PMID:26528314; IPI with HXK1 PMID:26528314; IPI with RGS1 PMID:26528314
- NIK2: enables, IPI with ERL2 PMID:29320478; IPI with BAK1 PMID:29320478; IPI with BAM3 (happens during cellular response to peptide) PMID:34651321
- NIMIN-3: enables, IPI with UniProtKB:Q8L9W4 PMID:11442055; IPI with NPR1 PMID:15634206; IPI with NPR1 PMID:21798944; IPI with NPR1 PMID:26269953; 16 more
- LINC4: enables, IPI with AT4G31430 PMID:24824484
- FVE: enables, IPI with CLF PMID:21282611; IPI with DDB1A PMID:21282611; IPI with HOS1 PMID:22960247; IPI with AT2G42940 PMID:23394836; 8 more
- LHCA1: enables, IPI with Lhca5 PMID:15563470; IPI with Lhca5 PMID:21806943
- E2F3: enables, IPI with DPB PMID:11108847; IPI with DPA PMID:11108847; IPI with DPB PMID:11891240; IPI with DPA PMID:11891240; 11 more
- SNRK2.4: enables, IPI with UFO PMID:10607296; IPI with EBF2 PMID:14675532; IPI with EBF1 PMID:14675532; IPI with EBF2 PMID:14675533; 3 more
- PSBTN: enables, IPI with TOC132 PMID:24736607
- RFC2: enables, IPI with RFC3 PMID:32612234
- emb1796: enables, IPI with PDE247 PMID:28760958
- CYCP4;2: enables, IPI with CDC2 PMID:15197472
- ARC6: enables, IPI with CDT1A PMID:15928083; IPI with FTSZ2-1 PMID:16146521; IPI with ARC6 PMID:16146521; IPI with FTSZ1-1 (occurs in chloroplast) PMID:16146521; 11 more
- GTG1: enables, IPI with GP ALPHA 1 PMID:19135895
- TED6: enables, IPI with IRX3 PMID:19383897
- GRIK1: enables, IPI with KIN10 PMID:19339507
- RH8: enables, IPI with DCP1, DCP2 PMID:34791434
- FBH1: enables, IPI with AT2G33510 PMID:26745719; IPI with B160 PMID:33604650
- SEOa: enables, IPI with PORA PMID:21798944; IPI with PORA PMID:32612234; IPI with MPK20 PMID:32612234
- AT5G66980: enables, IPI with MYB12 PMID:28650476
- AT5G67630: enables, IPI with TPR5, AT5G67630 PMID:40015274; IPI with AT3G15351 PMID:40015274
- AT5G16280: enables, IPI with CSI1 PMID:38402593
- AT1G05510: enables, IPI with IP5PII PMID:32612234
- ACR6: enables, IPI with ZML2 PMID:21798944; IPI with ZML2 PMID:32612234
- bZIP4: enables, IPI with AT3G11100 PMID:28650476
- AT1G05910: enables, IPI with AT3G15120 PMID:27273316
- IAA32: enables, IPI with IAA20 PMID:21734647; IPI with ARF19 PMID:21734647; IPI with ARF2 PMID:21734647; IPI with ATAUX2-11 PMID:28650476; 27 more
- BUB3.1: enables, IPI with BUBR1 PMID:19710914; IPI with MAD2 PMID:19710914; IPI with SUF4 PMID:20706207; IPI with AT1G67210 PMID:20706207; 12 more
- IWS1: enables, IPI with GTB1 PMID:20139304; IPI with BES1 PMID:20139304; IPI with EFS PMID:24838002
- AT5G59690: enables, IPI with VIM1 PMID:17242155; IPI with MBD9 PMID:19419532; IPI with ESC PMID:24218605
- UGT75B1: enables, IPI with UniProtKB:Q39821 PMID:11283335
- AT4G38810: enables, IPI with SNRK2.4, SNRK2-8, SNRK2.2, OST1 PMID:31699848; IPI with SNRK2-8, SNRK2.2, OST1, SNRK2.7 PMID:31699848

Identifier: GO:0005515
Synonyms: protein amino acid binding
Parent terms: is a binding
Child terms with annotated genes: SNARE binding (74); signaling receptor binding (118); calmodulin binding (188); profilin binding (2); cytoskeletal protein binding (357); transcription factor binding (44); phytochrome binding (4); enzyme binding (368); protein domain specific binding (98); clathrin binding (46); cyclin binding (2); GTP-dependent protein binding (3); heat shock protein binding (43); translation initiation factor binding (16); ubiquitin-like protein binding (90); GTPase activating protein binding (1); histone binding (98); identical protein binding (444); proteoglycan binding (1); phosphatidylinositol 3-kinase binding (2); S100 protein binding (1); dynein intermediate chain binding (3); virion binding (1); protein dimerization activity (722); calcium-dependent protein binding (1); protein kinase A binding (5); protein-folding chaperone binding (52); phosphoprotein binding (18); misfolded protein binding (3); translation elongation factor binding (3); preprotein binding (3); cullin family protein binding (28); modification-dependent protein binding (28)
